Transcription factor: HOXB4 (homeobox B4)
Species: Homo sapiens
Database: ChEA3 tissue library, osteoblast
Content: genes co-expressed with the factor in samples of this tissue

Co-expressed genes (300):
RASGRF1, FGFR4, MGAT5B, PIK3AP1, HOXB9, VAMP8, CKMT1B, CACNG6, MCIDAS, FLT4, HOXB3, ARHGAP40, SBK2, HOXB5, HOXB6, HOXB8, NGFR, TIE1, TP73, MEIOB, NKX2-4, RP11-872D17.8, PITX3, DIPK1B, KCNG3,
CKM, LYPD6, CAMKV, SOX21, MNX1, OR2T8, CGN, BEND4, OR2W3, FOXD3, COL2A1, BCAN, WT1, MSLN, DUSP9, MYL2, POU4F1, KPNA2, AVPR2, L1CAM, WNT3A, RP1-302G2.5, PRRT4, MYL1, ACTB,
PRAME, TAC3, UTS2R, GABRA3, WNK2, TOP2A, FXYD6, CORO7, CHRNB1, ADGRA1, GABRQ, MEPE, KCNJ4, VGLL2, KCNH2, XIRP2, SHD, IRS4, MYOD1, TNNI1, CYP4F32P, AC006548.26, AC073464.11, AP000362.1, CASP1P1,
CH17-60O17.1, CH17-60O17.4, CTD-2272G21.1, CTD-2526L21.2, CTD-2587H24.4, CTD-2651B20.2, DUX4L10, DUX4L11, DUX4L14, DUX4L15, ENSAP3, FAM8A3P, FGFR1OP2P1, GKN3P, HBZ, HMGB1P29, IGHV3-79, IGLV3-29, IGLV7-46, KRTAP8-2P, LA16C-349E11.1, MGAT2P1, MRPL50P1, MTCO2P4, MYCLP2,
NCOR1P3, OR8S21P, PPP1R2P5, RP11-1149M3.2, RP11-130N24.2, RP11-16F15.4, RP11-179A10.3, RP11-197B12.1, RP11-294C11.11, RP11-300I6.5, RP11-366M4.14, RP11-432M8.19, RP11-544M22.3, RP11-636N17.1, RP11-983G14.2, RP4-607J2.1, RPP40P2, SSR1P2, TRBV12-2, TRIM43CP, UGT1A5, USP17L12, USP17L21, VDAC1P12, VN1R91P,
GAGE12C, GAGE12D, IGHV3-42, MAGEB2, PPP1R26P3, RP1-66C13.4, RP11-294C11.3, RP11-408E5.4, RPL7P3, TRIM51BP, UNCX, F13A1, MYF5, OR10R3P, GATA5, MYMK, RP6-24A23.6, CHRND, PAX7, RP11-320N7.1, AC006022.4, AF238380.8, FAM166AP1, FGF4, FIGLA,
IL6RP1, MS4A13, OR7E83P, RP11-230C9.1, RP5-1100H13.3, RP5-831C21.1, SPIC, TRIM49D1, YY1P1, MYH7, RAPSN, DUSP4, ACTC1, GPR179, C6orf15, CAMSAP3, ELAVL2, XAGE1A, NCAPGP2, SMYD1, SOWAHA, LBX1, KCNQ2, BECN2, UTF1,
CDH15, NPY5R, CHRNA1, BPIFA1, NKX2-1, ALPK3, ASB5, NOP56P2, IGFBPL1, MYBPC1, CIR1P2, SYCP2L, ROBO4, TNFRSF13C, MSTN, MMP9, MYL11, HS3ST5, PAGE2, NKX3-2, TNNC1, RPRML, MYOG, SFRP5, MAGEB6,
CDX2, CAV3, HOXB7, MYO18B, LHX6, SNRNP200, FNDC5, ARL6IP1, PRF1, FITM1, EPHA7, SOX8, TNNT2, GZMB, RP11-775A1.2, PRR35, NRAP, DOK7, RP11-723C11.2, CT45A10, SAGE1, DUSP13B, KLHL41, ACTN2, KLK8,
SGCA, DUX4L13, GH2, IGHVII-65-1, ACTA1, ILF3, CBFA2T3, RTN4R, ARPP21, SP9, CASS4, TRIM58, NNAT, HMX1, MYBPH, GATM, JPH1, HOOK1, HPCAL4, TRGV2, TCF15, ARHGAP19, MAPK15, AC097711.1, PKN3,
SEMA3G, LAD1, MAGEA2, MYCL, MB, MYF6, LMNB1, AMH, GATA4, RBBP4, ELMOD1, KLHL40, PAGE5, NUP210, BMP7, NES, MAGEA1, YBX2, MEGF10, CHRNG, MATK, FAM163B, FANCI, MYO3A, PARP1,
FOLR1, ST8SIA4, SOX15, VXN, VASH2, SCN5A, NSD2, TSPAN33, RP11-551L14.8, GALNT13, POLE, ADM5, RP11-793I11.1, IRF5, SPAG5, VSIG2, ENPP7P11, HOXB2, CTD-2318O12.1, AC079987.2, RP13-26D14.2, OLIG2, KIF23, NKAIN4, HAND1
